Relations of Homo sapiens TMPRSS15 in MSigDB transcription factor motif sets, through Pathway Commons

TMPRSS15 has its expression controlled by FOXF2; FOXO1; FOXO4; HNF1A.